Term: dental enamel hypoplasia
Species: Homo sapiens
Database: DISEASES (Jensen lab), knowledge channel; confidence from 1 to 5
Description: An acquired or hereditary condition due to deficiency in the formation of tooth enamel (AMELOGENESIS). It is usually characterized by defective, thin, or malformed DENTAL ENAMEL. Risk factors for enamel hypoplasia include gene mutations, nutritional deficiencies, diseases, and environmental factors.
Identifier: DOID:693
Synonyms: enamel ageneses; Enamel Agenesis; Enamel Hypoplasia; Enamel Hypoplasias; Hypoplastic Enamel; molar incisor hypomineralization
Parent terms: is a teeth hard tissue disease; is a Tooth Abnormalities
Child terms with annotated genes: amelogenesis imperfecta (31)

Genes annotated directly: confidence 5, MedlinePlus | confidence 4, UniProtKB-KW (18):
- MMP20 (matrix metallopeptidase 20)
- LAMB3 (laminin subunit beta 3)
- ENAM (enamelin)
- AMELX (amelogenin X-linked)
- RELT (RELT TNF receptor)
- AMTN (amelotin)
- GPR68 (G protein-coupled receptor 68)
- DLX3 (distal-less homeobox 3)
- KLK4 (kallikrein related peptidase 4)
- SP6 (Sp6 transcription factor)
- SACK1H (scaffolding CK1 anchoring protein H)
- ODAPH (odontogenesis associated phosphoprotein)
- SLC24A4 (solute carrier family 24 member 4)
- AMBN (ameloblastin)
- ACP4 (acid phosphatase 4)
- FAM20A (FAM20A golgi associated secretory pathway pseudokinase)
- WDR72 (WD repeat domain 72)
- ITGB6 (integrin subunit beta 6)

Genes annotated directly: confidence 4, UniProtKB-KW (7):
- LTBP3 (latent transforming growth factor beta binding protein 3)
- PEX6 (peroxisomal biogenesis factor 6)
- SLC10A7 (solute carrier family 10 member 7)
- PEX1 (peroxisomal biogenesis factor 1)
- CNNM4 (cyclin and CBS domain divalent metal cation transport mediator 4)
- ROGDI (rogdi atypical leucine zipper)
- SLC13A5 (solute carrier family 13 member 5)

Genes annotated directly: confidence 5, MedlinePlus (6):
- ARHGAP6 (Rho GTPase activating protein 6)
- COL17A1 (collagen type XVII alpha 1 chain)
- COL7A1 (collagen type VII alpha 1 chain)
- KLF14 (KLF transcription factor 14)
- LAMA3 (laminin subunit alpha 3)
- LAMC2 (laminin subunit gamma 2)
